Regulator: CRY1 (cryptochrome circadian regulator 1)
Organism: Homo sapiens
Source: RegNetwork

Targets (17):
PER1, CSNK1D, PLSCR1, FBXL3, KRTAP4-12, TRAF2, PER3, CLOCK, CRY1, NPAS2, CSNK1E, CBLB, BMAL1, CRY2, MDFI, PER2, TIMELESS
